precocious alae
Caenorhabditis elegans, WormBase phenotype annotations

Formation of alae occurs earlier in development compared to control animals; In C. elegans, adult lateral alae are typically generated during the late L4 stage.

Identifier: WBPhenotype:0000170
Parent terms: is a alae secretion variant; is a precocious heterochronic variations

Genes whose perturbation gives this phenotype (18):
- hbl-1 (C2H2-type domain-containing protein;Hunchback-like protein): (allele) WBPaper00036739; (RNAi) WBPaper00028857; (RNAi) WBPaper00026707; 5 more
- lin-14 (Protein lin-14): (allele) WBPaper00001011; (allele) WBPaper00001144; (RNAi) WBPaper00026707; 1 more
- puf-9 (PUM-HD domain-containing protein): (RNAi) WBPaper00029255
- lin-28 (Protein lin-28): (allele) WBPaper00001144; (RNAi) WBPaper00040280
- lin-41 (Protein lin-41): (allele) WBPaper00031590; (RNAi) WBPaper00029151; (RNAi) WBPaper00040280
- skr-1 (Skp1-related protein): (RNAi) WBPaper00029151
- dre-1 (F-box domain-containing protein;F-box protein dre-1): (RNAi) WBPaper00029151
- let-7 (ncRNA): (allele) WBPaper00036739
- F47F6.11 (ncRNA): (allele) WBPaper00028283
- lin-12 (lin-12/Notch intracellular domain): (allele) WBPaper00031590
- nhr-25 (Nuclear hormone receptor family member nhr-25): (allele) WBPaper00036739; (RNAi) WBPaper00036739
- rbm-28 (RRM domain-containing protein): (RNAi) WBPaper00037676
- nhr-23 (Nuclear hormone receptor family member nhr-23): (RNAi) WBPaper00036739
- lin-42 (PAS domain-containing protein;Period protein homolog lin-42): (allele) WBPaper00028283; (RNAi) WBPaper00024931; (RNAi) WBPaper00028283; 1 more
- somi-1 (Zinc finger protein somi-1): (RNAi) WBPaper00040280
- daf-12 (Nuclear hormone receptor HR3;Nuclear hormone receptor family member daf-12): (RNAi) WBPaper00036739
- apl-1 (Amyloid-beta-like protein): (RNAi) WBPaper00036739
- lin-29 (C2H2-type domain-containing protein;Zinc finger transcription factor lin-29): (allele) WBPaper00036739; (RNAi) WBPaper00036739
